Organism: Homo sapiens
Source: Harmonizome dataset TargetScan Predicted Nonconserved microRNA Targets
Set type: microRNA
Association: target gene-microRNA associations predicted using nonconserved miRNA seed sequences
Measurement: association by computational motif search

Genes (332):
NIP7, DMGDH, PTGR2, TIPIN, ACTR6, DPP8, HSD17B4, LRP11, SH3YL1, DLGAP5, MFAP3, GABRG1, CENPF, KRTAP4-12, ZDHHC15, TAF5L, WASHC5, GBA3, VPS41, PNLDC1, UBE2C, TRIP11, YTHDC1, WAPL, SLC4A8,
ST8SIA4, RBM45, PELP1, MSH4, INTS14, CNOT4, GPATCH2, PROSER2, MAGEB4, DMRT1, PELO, WWOX, PABPC5, BCL11A, SGO1, OAS2, ARG1, ANKRD13A, MAPRE1, DNAH11, CHURC1, SH3BP5, AQP4, RMDN3, FFAR2,
ZNF350, MAVS, PGM2, PRL, CDH8, KLHL14, MPDU1, NXPH3, TSPO2, EDARADD, MET, ABCB5, CNIH4, LRRC19, RBL2, CYCS, CD164, KLF5, MFN1, ZBTB3, ALG13, TMEM41A, FRZB, TBC1D4, RARRES1,
NARS1, TOR1AIP1, ZNF22-AS1, CEP104, KLHL42, TDRD12, BRWD1, MSR1, MUC7, CFAP44, NUAK1, CRTAM, ZNF140, MAPK1, MUC17, RFC5, EIF2AK3, PEX13, CRIPTO, CAPN14, TP63, MAGOHB, TLNRD1, LRRC27, SNX16,
CRTAP, GIMAP4, RNFT2, GPC2, FAM234B, ZC3HAV1, OLFM1, LAT, DCANP1, ZNF280D, SUN1, COA5, HAPSTR1, CECR2, DSC2, GRK5, DOK6, IL36B, UBE2F, CEP97, FBLN1, MAGEH1, MYO7A, PREPL, MAPDA,
NEDD4L, SLC17A2, ADI1, ITGB3, COX19, C3AR1, BLOC1S3, GOLT1B, NETO2, SLC25A17, SHOX, POLI, TMEM260, HDAC9, TNIP3, ESPL1, HLA-DPA1, CADM1, DLAT, YTHDC2, BTLA, IRF6, FOXI2, PTPN21, UTY,
KLF6, IFT70B, GAB4, CLIC2, SRGAP1, SRGAP3, CTDNEP1, SNCB, PABIR3, MAK, GCM1, GPCPD1, GIMAP5, CFAP65, NOX3, LYPD1, GIMAP1-GIMAP5, ZNF787, NCOA4, SNX31, TMPRSS11A, TBC1D32, VHL, TPMT, MAOB,
LMOD3, VCPKMT, PLEKHG7, HNRNPA2B1, NUDCD3, GABARAPL2, IFT88, ATL1, FSTL3, BANK1, OPALIN, MGLL, OR9Q2, PM20D2, FGL2, FOSL1, KLF17, RSPH3, GFOD1, FBXO3, SLC25A37, MAP10, OTUD3, ELAPOR2, AIF1,
ZNF197, CERKL, MORC3, ISCA1, CAV2, FBXL3, FAM78B, REST, MSTO1, DISC1, DAB2, OXCT1, MAX, PROK2, RAB2B, COPA, SOAT1, FMO5, DNAJC30, PCMTD2, EIF2A, SH3BP4, CD1E, LINGO4, RGPD4,
ZFYVE16, ADAT2, RPRD1A, GNAO1, PCDH7, CT55, NUDT10, ANKRD13B, RGPD5, VAMP8, KANK2, ZMYM5, ZNF488, ANO3, PCDHA9, SLC1A3, EIF3J, SYT10, BSG, JAK2, RAB35, C1RL, PPP1R14C, TRIM38, MAN2A2,
IGF1, RD3, UFL1, MED28, RGPD6, GABRA1, SPOCK1, GZF1, FCHSD2, CDK12, RGPD8, C21orf91, MTM1, ZNF138, EPAS1, SLC25A53, SAMD13, APAF1, MPIG6B, VCPIP1, RCCD1, CDC34, MYH15, ZNF286A, RETREG3,
IPMK, NLGN4Y, MIR646HG, EMC6, PCDHB3, DYNLL2, RNF125, DQX1, PKD2L1, OTUD7B, NAT9, MGAM, LRP4, ZMYM4, ZNF606, GLUL, ZNF629, SNX33, MUS81, VMA22, SPTLC1, FAM117B, GCSAML, RAC1, ECT2L,
KIF11, CTTN, SCN7A, SP100, ZKSCAN5, SMKR1, TOX2, SLC30A6, HINFP, EGFR, KRT12, UGT3A1, NPTX2, MECP2, ENSA, SP4, FERMT2, ZNF264, NT5DC1, EPHA5, ARHGAP24, MSL2, SAP130, TSPAN6, CBFA2T2,
VASH1, CLN5, KIF17, ZNF596, GLB1L3, PTER, VPS13C

Set: hsa-miR-4521
Link: http://www.targetscan.org/cgi-bin/targetscan/vert_70/targetscan.cgi?mirg=hsa-miR-4521
